Organism: Mus musculus (genes given as human orthologs)
Source: Harmonizome dataset MPO Gene-Phenotype Associations
Set type: phenotype
Association: gene-phenotype associations from phenotyping studies of knockout mice
Measurement: association by various assays depending on phenotype

Genes (469):
MECOM, TNFRSF14, CRLF2, NRP2, USP21, EIF2AK2, MERTK, KIT, NR1H2, PPARG, PTPN6, CACNA1A, NPY1R, PGLYRP3, MDC1, NOS3, ABCA2, CHEK2, BID, ENPP1, TNFRSF10A, MRC1, TLR3, C4A, TERF2IP,
SDC1, CXCL6, SLC4A1, C3AR1, NPY2R, HABP2, GRM7, TLR2, ANK1, TRIM27, BLMH, LAMA4, FADS1, FBXO7, CEACAM1, NCR1, CUZD1, TRAFD1, CD14, ADGRE5, KL, SLAMF6, SOSTDC1, DOCK2, MYCL,
CTH, MIR144, ATP2A2, MBOAT4, NOS1, CCL13, ICAM1, ESR2, DRD1, IL6R, TIGAR, MSR1, ERC1, STIP1, DRD2, CD274, TNFRSF1A, IL12B, MUC2, HCST, CLEC4M, PNPLA8, PDE4B, NFKB1, AICDA,
MST1R, SOCS1, AHR, POSTN, ACE2, HTR2C, G6PC3, SLC5A7, KHSRP, IL6ST, PDCD1, KCNJ8, GNAI2, UIMC1, MAP1LC3B, OASL, GDF15, BTK, MUS81, PGAP3, PRF1, IL33, KMT2E, MX1, RGN,
COPS6, DHX58, SPP1, IL25, PIAS1, ASGR1, IRF8, S1PR3, FPR2, SLC29A3, KLK8, PILRB, FGL2, GUCY1A1, IFIT1B, PELI1, JAK3, MBTPS1, FOXP3, PPARGC1A, STAT1, NR1H4, NOS2, RAD54L, MAP2K3,
DUSP1, PENK, BCHE, LCN2, CGAS, TP53INP1, TXNIP, ADORA2B, VCL, MLXIPL, PMAIP1, FABP3, BRCA1, IL10, F2R, IFIT2, HMOX2, TNXB, FCER1G, IFNGR1, C5AR2, NR1H3, HSPA4L, FAH, GPX3,
VTCN1, CR2, GPX4, CCR1, RAC2, KLRK1, RASSF1, FYN, OTC, TIMP4, PGLYRP2, HGFAC, PDCD1LG2, ADH7, S100A9, JCHAIN, SKIL, TAP1, LTA, RALBP1, GZMB, SIRT2, CPB2, FUS, ABCC10,
AIM2, YIPF6, CXCR3, IL2RA, CD3E, CYP1A1, BRCA2, SPHK1, PCSK1, TP53, DNASE1, LTB, MMP7, CTNNA3, LEPR, NPAS4, SOD1, B2M, PRKDC, FFAR2, NOD2, GSTA3, AIFM1, KCNK2, AQP3,
PILRA, GBP3, FCN1, KCP, TREX1, FOXO3, IGHG1, ARX, HMGN1, MAP3K1, ELANE, OPRM1, HAVCR2, NBN, IL13, F8, ING4, IFIH1, IL27, REG1B, BDKRB2, RAF1, CLCN3, IFITM3, GAS6,
IRF1, CCNG1, HP, PGLYRP4, RYR1, CAMK2D, MAPKAPK2, APCS, CERK, ADH1C, PTGS1, HSPA1B, RRAGA, FOXN1, IL34, MDM4, SRXN1, GNAZ, RB1, RHCG, ACADVL, FAIM, MAVS, TNF, PLD1,
AQP4, VIM, CLEC4D, IRAK2, GSTZ1, MDM2, B3GNT6, VSIG4, DCLRE1A, CFP, CLEC4E, SGCD, FADS2, SELENOP, TLR4, MMP9, TNFAIP3, HSPB8, KLF15, PROZ, SLPI, WIF1, MIR451A, PLCL1, VDR,
AGRP, BATF2, SERPINA10, ITGB1BP2, BCL2A1, RETNLB, SLC19A2, IVNS1ABP, SARM1, HTR7, MRE11, MPO, IFNG, CDKN1A, PARP1, PNPLA6, KCNJ11, ADGRV1, CX3CR1, TICAM1, RPL27A, IL6, IFNAR1, ABCC4, TRPM2,
HMOX1, BCL3, CAV1, RIPK3, RAD54B, IL1R1, FLT3, CXCR2, RORC, TP53BP1, FAS, FPR1, NCF1, SFN, EDN2, SDC4, IL4, NFE2L2, RNF8, LIF, CCR2, H2AX, NFE2, RASSF5, CNR1,
TRPV2, TNFSF10, CD36, SELENOK, IL17A, RYR2, C5AR1, TPMT, USP18, IL12A, ERCC1, SERPINE1, APBA3, A2M, IL17RE, ADH5, FCMR, PIK3CG, SCN5A, IL22, LAT2, RAG2, PGLYRP1, IL1B, CD300A,
APOD, NLRP6, YWHAQ, SLCO1B3, CASP4, CYLD, NRG1, RHBDF2, MCPH1, SNAI2, MUC5B, PARG, TIRAP, MGMT, MAPK9, IL27RA, PPARA, UCP2, ACHE, AMACR, TGM2, GLP2R, LASP1, TRPM7, TIMP3,
CD1D, ATM, F13A1, ASGR2, MYLK3, ABCB6, JAM2, NOTCH3, CD226, THBD, PTCH1, RHBDD3, GCLM, CAT, IP6K2, LGALS3, ASH1L, PRKN, ZNF148, MARCO, RGS4, TIMP1, EEF2, GPR15, TBK1,
PLG, ADIPOQ, CLIC4, MAP3K8, PEX7, STAT4, GBP2, LY75, CLEC7A, STING1, ANXA1, IL23A, A4GALT, CD47, SLC22A4, ALS2, ANTXR2, CCM2L, INSR, ATF6, C3, VASN, TYK2, AGTR2, ING1,
SMARCAL1, NCOA3, UTRN, ABCC1, HTT, ANGPTL4, PROS1, HAMP, ACE, OTUD7B, MYD88, ADAM17, EIF2AK4, PKLR, SOD3, PELI3, CYP2E1, CD19, CPA3, CD44, PARP2, IL15, CD200R1, KITLG, CASP12,
CXCR4, STAT2, GUCY2C, NFKB2, CREB3L3, CLEC6A, TSLP, USP1, SERPINB1, PTGS2, CTSG, CAMP, F3, F9, NFKBIB, EWSR1, PER2, STAT3, NFKBIA

Gene list: abnormal induced morbidity/mortality
differences from the expected diseased state or death caused by an external intervention (Mammalian Phenotype Ontology, MP_0001657)
Link: http://www.informatics.jax.org/searches/Phat.cgi?id=MP:0001657
